# tunica vasculosa lentis

Organism: Mus musculus
Source: Alliance of Genome Resources curated wild-type expression
Aspect: anatomical structure

Genes expressed here (2):
- Col4a1 (collagen, type IV, alpha 1): (TS27, immunohistochemistry) PMID:27687499; (TS24, immunohistochemistry) PMID:27687499
- Adamts9 (ADAM metallopeptidase with thrombospondin type 1 motif 9): (TS27, RNA in situ) PMID:27687499

Identifier: EMAPA:18235
Parent terms: part of hyaloid vascular plexus
